Organism: Bos taurus
Source: Gene Ontology annotations
Aspect: biological process
Evidence codes: IBA biological aspect of ancestor; IEA electronic annotation; ISS sequence or structural similarity

Genes annotated directly (6):
- DNAJC28 (DnaJ heat shock protein family (Hsp40) member C28): involved in, IBA
- HCRT (hypocretin neuropeptide precursor): involved in, IBA
- MC5R (melanocortin 5 receptor): involved in, ISS; IEA
- NAPEPLD (N-acyl phosphatidylethanolamine phospholipase D): involved in, IEA; ISS
- NOD2 (nucleotide binding oligomerization domain containing 2): involved in, ISS
- STAT3 (signal transducer and activator of transcription 3): involved in, ISS

Genes annotated directly: involved in, IEA (4):
- FTO (FTO alpha-ketoglutarate dependent dioxygenase)
- CIDEA (cell death inducing DFFA like effector a)
- TRPM2 (transient receptor potential cation channel subfamily M member 2)
- ACADVL (acyl-CoA dehydrogenase very long chain)

Further genes annotated to more specific terms (19):
ADISSP, APPL2, CKB, EGR1, IL1A, IL1B, MIMS1, NR1D1, OMA1, PM20D1, S100B, SCT, SLC25A4, SLC25A5, SORL1, TNFRSF11A, UCP1, UCP2, UCP3

GO term: temperature homeostasis
A homeostatic process in which an organism modulates its internal body temperature.
Identifier: GO:0001659
Synonyms: thermoregulation
Parent terms: is a multicellular organismal-level homeostasis
Child terms with annotated genes: heat generation (2); circadian temperature homeostasis (3); adaptive thermogenesis (14)
